Compounds and their targets, DrugCentral
Organism: Homo sapiens

mesterolone: SHBG (pKd 9.6; secreted)
vismodegib: SHH (pIC50 7.82; enzyme); SMO (inhibitor; mechanism of action; pKi 7.79; gpcr)
mimosine: SHMT1 (enzyme); TYR (pIC50 5.43; enzyme); DOHH (pIC50 5.3; enzyme)
levamfetamine: SIGMAR1 (pKi 4.33; membrane receptor); TAAR1 (pEC50 6.6; gpcr)
casopitant: SIGMAR1 (pKi 5.53; membrane receptor); TACR1 (antagonist; mechanism of action; pKi 9.9; gpcr)
naftifine: SIGMAR1 (pKi 6.06; membrane receptor); EBP (pKi 5.82; enzyme); SQLE (enzyme)
etilamfetamine: SIGMAR1 (pKi 6.18; membrane receptor)
nepinalone: SIGMAR1 (pKi 7.523; membrane receptor)
bromhexine: SIGMAR1 (pKi 7.602; membrane receptor); SLC6A4 (pKi 5.954; transporter); CYP2D6 (pIC50 6.708; enzyme)
caramiphen: SIGMAR1 (pKi 7.81; membrane receptor); PRCP (pKi 7.59; enzyme)
triparanol: SIGMAR1 (pKi 8.1; membrane receptor); EBP (pKi 7.96; enzyme)
tolperisone: SIGMAR1 (pKi 8.253; membrane receptor); ADRA2B (pKi 6.341; gpcr)
opipramol: SIGMAR1 (pKi 9.7; membrane receptor); EBP (pKi 7.89; enzyme)
elotuzumab: SLAMF7 (antibody binding; mechanism of action; pKd 8.05; membrane receptor)
bulevirtide: SLC10A1 (inhibitor; mechanism of action; pIC50 6.49; transporter)
elobixibat: SLC10A2 (inhibitor; mechanism of action; pIC50 9.276; transporter)
torsemide: SLC12A1 (inhibitor; mechanism of action; pIC50 6.4; transporter)
piretanide: SLC12A1 (inhibitor; mechanism of action; pKd 8.3; transporter); SLC12A2 (inhibitor; mechanism of action; pIC50 5.62; transporter)
metolazone: SLC12A1 (pKd 8.45; transporter); SLC12A3 (inhibitor; mechanism of action; transporter); CA7 (pKi 8.68; enzyme)
hydroflumethiazide: SLC12A3 (inhibitor; mechanism of action; pA2 7.37; transporter)
polythiazide: SLC12A3 (inhibitor; mechanism of action; pA2 9.09; transporter)
methylclothiazide: SLC12A3 (inhibitor; mechanism of action; transporter)
quinethazone: SLC12A3 (inhibitor; mechanism of action; transporter)
cefamandole: SLC15A1 (pKi 2.09; transporter)
cefadroxil: SLC15A1 (pKi 2.14; transporter)
cefalexin: SLC15A2 (pIC50 4.38; transporter)
valbenazine: SLC18A2 (inhibitor; mechanism of action; pKi 8.523; transporter)
deserpidine: SLC18A2 (inhibitor; mechanism of action; transporter)
rescinnamine: SLC18A2 (inhibitor; mechanism of action; transporter)
deutetrabenazine: SLC18A2 (inhibitor; mechanism of action; transporter)
denopamine: SLC22A1 (pIC50 4.33; transporter); ADRB1 (agonist; mechanism of action; pKi 5.8; gpcr)
meptazinol: SLC22A1 (pIC50 4.72; transporter); OPRM1 (partial agonist; mechanism of action; pEC50 8.06; gpcr)
cloperastine: SLC22A1 (pIC50 4.83; transporter)
camylofin: SLC22A1 (pIC50 5.04; transporter)
lesinurad: SLC22A11 (inhibitor; pIC50 5.432; transporter); SLC22A12 (inhibitor; mechanism of action; pIC50 5.137; transporter)
benzarone: SLC22A12 (pIC50 5.55; transporter); EYA3 (pIC50 4.77; enzyme)
rimantadine: SLC22A2 (pIC50 5.36; transporter); SLC47A1 (pIC50 5.14; transporter)
betamipron: SLC22A6 (pKi 4.62; transporter); SLC22A8 (pKi 4.32; transporter)
aminohippuric acid: SLC22A6 (pKi 5.22; transporter)
prednisone: SLC28A1 (pKi 5.772; transporter); NR3C1 (agonist; mechanism of action; pEC50 8; nuclear hormone receptor); ANXA1 (cytosolic other)
